# increased macroautophagy during vegetative growth

Organism: Schizosaccharomyces pombe
Source: PomBase single-locus phenotype annotations

A cellular process phenotype observed in the vegetative growth phase of the life cycle in which the occurrence of macroautophagy is increased.

Genes whose perturbation gives this phenotype (1):
- tor2 (TORC1 serine/threonine protein kinase Tor2): tor2-13 (amino_acid_mutation, Not assayed or wild type, microscopy) PMID:17121544

Identifier: FYPO:0007788
Parent terms: is a increased macroautophagy
